# positive regulation of Arp2/3 complex-mediated actin nucleation (GO:2000601)

Organism: Homo sapiens
Source: miEAA, GO Annotations indirect mature

microRNAs (431):
hsa-let-7a-2-3p, hsa-let-7b-5p, hsa-let-7g-3p, hsa-miR-1-3p, hsa-miR-101-3p, hsa-miR-105-5p, hsa-miR-106a-5p, hsa-miR-106b-5p, hsa-miR-1178-3p, hsa-miR-1193, hsa-miR-1200, hsa-miR-122-5p, hsa-miR-1224-3p, hsa-miR-1224-5p, hsa-miR-1233-5p, hsa-miR-1236-3p, hsa-miR-1238-3p, hsa-miR-124-3p, hsa-miR-1247-3p, hsa-miR-1260a, hsa-miR-1260b, hsa-miR-1273h-5p, hsa-miR-1276, hsa-miR-1277-5p, hsa-miR-1281,
hsa-miR-1285-3p, hsa-miR-1292-5p, hsa-miR-1293, hsa-miR-1304-3p, hsa-miR-1305, hsa-miR-1307-3p, hsa-miR-130b-5p, hsa-miR-132-3p, hsa-miR-1323, hsa-miR-134-3p, hsa-miR-1343-3p, hsa-miR-1343-5p, hsa-miR-136-5p, hsa-miR-141-5p, hsa-miR-142-3p, hsa-miR-143-3p, hsa-miR-143-5p, hsa-miR-146a-5p, hsa-miR-149-3p, hsa-miR-155-5p, hsa-miR-15a-5p, hsa-miR-15b-5p, hsa-miR-16-2-3p, hsa-miR-16-5p, hsa-miR-17-5p,
hsa-miR-1827, hsa-miR-185-5p, hsa-miR-188-5p, hsa-miR-18b-5p, hsa-miR-190a-3p, hsa-miR-1910-3p, hsa-miR-1910-5p, hsa-miR-1914-3p, hsa-miR-1915-5p, hsa-miR-192-3p, hsa-miR-193a-3p, hsa-miR-193b-3p, hsa-miR-195-3p, hsa-miR-195-5p, hsa-miR-197-3p, hsa-miR-1972, hsa-miR-200a-3p, hsa-miR-200b-3p, hsa-miR-200c-3p, hsa-miR-206, hsa-miR-20a-3p, hsa-miR-20a-5p, hsa-miR-20b-5p, hsa-miR-210-3p, hsa-miR-211-3p,
hsa-miR-214-3p, hsa-miR-216b-3p, hsa-miR-218-5p, hsa-miR-219b-3p, hsa-miR-223-5p, hsa-miR-23a-5p, hsa-miR-23b-5p, hsa-miR-24-1-5p, hsa-miR-24-2-5p, hsa-miR-24-3p, hsa-miR-25-5p, hsa-miR-2681-5p, hsa-miR-26b-5p, hsa-miR-27a-3p, hsa-miR-27b-3p, hsa-miR-297, hsa-miR-302a-3p, hsa-miR-302b-3p, hsa-miR-302c-3p, hsa-miR-302c-5p, hsa-miR-302d-3p, hsa-miR-302e, hsa-miR-302f, hsa-miR-3065-5p, hsa-miR-30a-5p,
hsa-miR-30b-3p, hsa-miR-30c-1-3p, hsa-miR-30c-2-3p, hsa-miR-30c-5p, hsa-miR-31-5p, hsa-miR-3120-3p, hsa-miR-3122, hsa-miR-3127-5p, hsa-miR-3129-3p, hsa-miR-3152-5p, hsa-miR-3155a, hsa-miR-3155b, hsa-miR-3161, hsa-miR-3163, hsa-miR-3165, hsa-miR-3167, hsa-miR-3173-3p, hsa-miR-3177-5p, hsa-miR-3183, hsa-miR-3184-5p, hsa-miR-3187-3p, hsa-miR-3187-5p, hsa-miR-3190-5p, hsa-miR-3199, hsa-miR-331-3p,
hsa-miR-335-3p, hsa-miR-338-5p, hsa-miR-34a-5p, hsa-miR-34c-3p, hsa-miR-3529-3p, hsa-miR-361-5p, hsa-miR-3610, hsa-miR-3612, hsa-miR-3613-3p, hsa-miR-3614-5p, hsa-miR-3615, hsa-miR-3619-5p, hsa-miR-3622a-5p, hsa-miR-363-5p, hsa-miR-3652, hsa-miR-3658, hsa-miR-365a-3p, hsa-miR-365b-3p, hsa-miR-3662, hsa-miR-3667-3p, hsa-miR-3671, hsa-miR-3675-3p, hsa-miR-3677-5p, hsa-miR-3689a-3p, hsa-miR-3689b-3p,
hsa-miR-3689c, hsa-miR-372-3p, hsa-miR-373-3p, hsa-miR-374a-3p, hsa-miR-375-3p, hsa-miR-381-5p, hsa-miR-383-3p, hsa-miR-383-5p, hsa-miR-3913-3p, hsa-miR-3913-5p, hsa-miR-3924, hsa-miR-3934-3p, hsa-miR-3937, hsa-miR-3944-5p, hsa-miR-3976, hsa-miR-411-5p, hsa-miR-412-3p, hsa-miR-423-5p, hsa-miR-424-5p, hsa-miR-425-5p, hsa-miR-4258, hsa-miR-4261, hsa-miR-4264, hsa-miR-4267, hsa-miR-4270,
hsa-miR-4272, hsa-miR-4279, hsa-miR-4284, hsa-miR-4286, hsa-miR-429, hsa-miR-4300, hsa-miR-4302, hsa-miR-4304, hsa-miR-4308, hsa-miR-4311, hsa-miR-432-3p, hsa-miR-4324, hsa-miR-4424, hsa-miR-4430, hsa-miR-4438, hsa-miR-4441, hsa-miR-4471, hsa-miR-4474-5p, hsa-miR-4482-3p, hsa-miR-4483, hsa-miR-4485-5p, hsa-miR-4487, hsa-miR-449b-3p, hsa-miR-450a-1-3p, hsa-miR-450b-3p,
hsa-miR-4512, hsa-miR-4514, hsa-miR-4515, hsa-miR-451b, hsa-miR-4529-5p, hsa-miR-4537, hsa-miR-455-3p, hsa-miR-4638-5p, hsa-miR-4648, hsa-miR-4650-5p, hsa-miR-4652-5p, hsa-miR-4654, hsa-miR-4659a-3p, hsa-miR-4659b-3p, hsa-miR-4662a-5p, hsa-miR-4668-5p, hsa-miR-4684-5p, hsa-miR-4690-5p, hsa-miR-4691-5p, hsa-miR-4692, hsa-miR-4694-3p, hsa-miR-4694-5p, hsa-miR-4695-5p, hsa-miR-4696, hsa-miR-4708-5p,
hsa-miR-4713-5p, hsa-miR-4723-3p, hsa-miR-4728-5p, hsa-miR-4731-5p, hsa-miR-4732-3p, hsa-miR-4747-3p, hsa-miR-4753-3p, hsa-miR-4757-5p, hsa-miR-4762-5p, hsa-miR-4769-5p, hsa-miR-4770, hsa-miR-4772-5p, hsa-miR-4774-3p, hsa-miR-4775, hsa-miR-4778-3p, hsa-miR-484, hsa-miR-489-3p, hsa-miR-497-5p, hsa-miR-498-5p, hsa-miR-5003-3p, hsa-miR-5011-5p, hsa-miR-502-5p, hsa-miR-505-5p, hsa-miR-5088-3p, hsa-miR-5089-5p,
hsa-miR-5093, hsa-miR-511-3p, hsa-miR-512-3p, hsa-miR-5188, hsa-miR-5189-5p, hsa-miR-5194, hsa-miR-519d-3p, hsa-miR-520a-3p, hsa-miR-520b-3p, hsa-miR-520c-3p, hsa-miR-520d-3p, hsa-miR-520e-3p, hsa-miR-526b-3p, hsa-miR-532-3p, hsa-miR-539-5p, hsa-miR-541-3p, hsa-miR-542-5p, hsa-miR-544a, hsa-miR-544b, hsa-miR-548a-3p, hsa-miR-548aa, hsa-miR-548an, hsa-miR-548ap-3p, hsa-miR-548ar-3p, hsa-miR-548as-3p,
hsa-miR-548at-3p, hsa-miR-548ay-3p, hsa-miR-548az-3p, hsa-miR-548c-3p, hsa-miR-548e-3p, hsa-miR-548e-5p, hsa-miR-548f-3p, hsa-miR-548o-3p, hsa-miR-548t-3p, hsa-miR-552-5p, hsa-miR-5580-3p, hsa-miR-5582-3p, hsa-miR-5582-5p, hsa-miR-5583-5p, hsa-miR-5589-5p, hsa-miR-5591-5p, hsa-miR-567, hsa-miR-5680, hsa-miR-5681b, hsa-miR-574-5p, hsa-miR-576-5p, hsa-miR-582-5p, hsa-miR-583, hsa-miR-590-3p, hsa-miR-593-3p,
hsa-miR-599, hsa-miR-607, hsa-miR-6072, hsa-miR-6074, hsa-miR-6088, hsa-miR-6089, hsa-miR-612, hsa-miR-6128, hsa-miR-613, hsa-miR-6134, hsa-miR-619-5p, hsa-miR-620, hsa-miR-626, hsa-miR-627-3p, hsa-miR-629-3p, hsa-miR-6499-3p, hsa-miR-650, hsa-miR-6504-3p, hsa-miR-6505-5p, hsa-miR-6506-5p, hsa-miR-6511a-5p, hsa-miR-6513-5p, hsa-miR-654-5p, hsa-miR-655-5p, hsa-miR-658,
hsa-miR-660-3p, hsa-miR-670-3p, hsa-miR-6719-3p, hsa-miR-6721-5p, hsa-miR-6726-5p, hsa-miR-6728-3p, hsa-miR-6728-5p, hsa-miR-6731-5p, hsa-miR-6734-3p, hsa-miR-6734-5p, hsa-miR-6738-5p, hsa-miR-6740-3p, hsa-miR-6741-3p, hsa-miR-6742-3p, hsa-miR-6744-3p, hsa-miR-6745, hsa-miR-6748-5p, hsa-miR-6749-3p, hsa-miR-6751-3p, hsa-miR-6754-3p, hsa-miR-6754-5p, hsa-miR-6756-5p, hsa-miR-6758-5p, hsa-miR-6766-5p, hsa-miR-6769a-5p,
hsa-miR-6769b-3p, hsa-miR-6769b-5p, hsa-miR-6771-3p, hsa-miR-6777-5p, hsa-miR-6778-5p, hsa-miR-6779-5p, hsa-miR-6780a-5p, hsa-miR-6783-3p, hsa-miR-6785-5p, hsa-miR-6786-3p, hsa-miR-6788-5p, hsa-miR-6791-3p, hsa-miR-6792-3p, hsa-miR-6796-3p, hsa-miR-6799-5p, hsa-miR-6801-3p, hsa-miR-6809-3p, hsa-miR-6810-3p, hsa-miR-6818-3p, hsa-miR-6819-3p, hsa-miR-6826-3p, hsa-miR-6828-5p, hsa-miR-6829-3p, hsa-miR-6832-3p, hsa-miR-6838-5p,
hsa-miR-6841-3p, hsa-miR-6849-3p, hsa-miR-6851-3p, hsa-miR-6852-5p, hsa-miR-6856-5p, hsa-miR-6860, hsa-miR-6866-3p, hsa-miR-6867-3p, hsa-miR-6867-5p, hsa-miR-6871-5p, hsa-miR-6873-5p, hsa-miR-6875-3p, hsa-miR-6876-3p, hsa-miR-6877-3p, hsa-miR-6878-5p, hsa-miR-6879-3p, hsa-miR-6883-3p, hsa-miR-6883-5p, hsa-miR-6889-5p, hsa-miR-6890-3p, hsa-miR-6891-3p, hsa-miR-6891-5p, hsa-miR-6895-3p, hsa-miR-7-5p, hsa-miR-7106-5p,
hsa-miR-7108-3p, hsa-miR-7151-3p, hsa-miR-7159-3p, hsa-miR-761, hsa-miR-769-3p, hsa-miR-7853-5p, hsa-miR-8052, hsa-miR-8059, hsa-miR-8064, hsa-miR-8069, hsa-miR-8084, hsa-miR-8085, hsa-miR-873-5p, hsa-miR-875-3p, hsa-miR-876-5p, hsa-miR-877-3p, hsa-miR-887-5p, hsa-miR-888-5p, hsa-miR-892b, hsa-miR-920, hsa-miR-922, hsa-miR-93-5p, hsa-miR-939-3p, hsa-miR-939-5p, hsa-miR-940,
hsa-miR-942-5p, hsa-miR-95-5p, hsa-miR-9500, hsa-miR-96-3p, hsa-miR-99a-3p, hsa-miR-99b-3p
